Organism: Homo sapiens
Source: Enrichr library Cancer Cell Line Encyclopedia
Set type: genes highly expressed in a cancer cell line relative to other lines
Resource: https://portals.broadinstitute.org/ccle/home

Genes (276):
MARCHF8, ACTRT2, ADAMTS18, AFF2, AFMID, AICDA, ALOX5, AP1AR, ARL5A, ARPP21, ASTN2, B3GLCT, B3GNT6, BACH2, BCL2L11, BCL6, BEND4, BEST4, BFSP2, BICDL1, BTNL2, C10orf67, C14orf39, C3AR1, CADPS,
CALHM1, CARMIL3, CARNMT1, CCDC141, CCDC54, CCDC69, CCDC85A, CD180, CD19, CD1A, CD1C, CD22, CD27, CD52, CD69, CD79A, CD79B, CEP164, CFAP299, CHAF1A, CHI3L2, CIB3, CLEC2D, CLEC7A, CLSPN,
COL4A3, CPA6, CPNE5, CRHBP, CSK, CSRNP3, CUL3, CXorf65, DCAF1, DCAF12, DCK, DDX3X, DEPDC5, DLEU2, DLG2, DLGAP1, DMRT2, DNAAF4, DNHD1, DOK3, DTX1, EBLN3P, EHD3, EIF4E, ELL3,
ENDOU, ESR2, EYA3, FAM53B, FANCB, FCRL1, FCRL3, FFAR1, FLJ13224, FLJ21369, FLJ43390, FNDC1, GCSAM, GDPD5, GGA2, GNA13, GNB3, GPR18, GRB2, GTSE1-DT, H2BC14, HAO2, HLA-DOB, HLA-DQA1, HMCES,
HOPX, HVCN1, IFNLR1, IGHM, IGHV1-46, IGHV1-69, IGLL3P, IGSF6, IKZF3, IL10, IL10RA, IL4, IL40, IMP4, IRAG2, IRF8, ITGB1BP2, ITPR2, IZUMO4, JAML, JCHAIN, KBTBD8, KCNJ3, KCNK12, KCNN3,
KLF12, KLHL6, KLRA1P, LAX1, LIMD2, LINC00324, LINC00487, LINC00852, LINC02909, LINC03040, LMO4, LOC100130458, LOC100131733, LOC100133039, LOC100287598, LOC100505583, LOC100505622, LOC100505639, LOC100505746, LOC100505905, LOC100506502, LOC100506660, LOC100506983, LOC100507006, LOC100507190,
LOC100507228, LOC100507330, LOC100507332, LOC283693, LOC283888, LOC284632, LOC440028, LTB, MAP3K7CL, MAP4K1, MAPK10, MAST2, MCTP2, METAP2, MOB3A, MPEG1, MRPL51, MRPS31, MS4A1, MTMR12, MYO3B, MYRFL, N4BP3, NAPSB, NATD1,
NCBP1, NCKAP5, NCR3, NEIL1, NFATC1, NLRP14, ODAPH, OGG1, OR7A17, P2RY10, PAFAH1B2, PCDHGC3, PDGFD, PEX5, PIK3CG, PIKFYVE, PKHD1L1, PLIN1, PNOC, POU2AF1, POU2F1, POU2F2, POU6F1, PP12719, PPM1A,
PPP2R3B, PRDM15, PROX2, PTAFR, PTPN18, PTPRC, PTPRJ, PTPRT, PUS10, RAB30, RASGEF1B, RASGRP3, RASSF6, RBL1, RBM38, RFESD, RGS13, RHOBTB2, RIPOR2, RNF8, S100Z, S1PR2, SCN2B, SERPINA9, SERPINB9,
SH2B2, SHISA8, SIAH2, SIGLEC10, SLAMF6, SLC25A27, SLC2A5, SLC6A16, SMAD9, SNX20, SOCS1, SPATA12, SPATA46, SPI1, SPIB, SPINK2, STAP1, STIM2, TAAR3P, TAF8, TAL2, TCF3, TCL1A, TFEC, TG,
TLR10, TLR9, TMEM38B, TNFSF11, TRAC, TRAJ41, TRANK1, TREH, TRMT10A, TTN, TXLNB, USP44, USP49, VAMP1, VCPIP1, VNN2, VPREB3, WEE1, XCR1, ZGRF1, ZNF106, ZNF215, ZNF804B, ZNF831, ZPBP2,
ZSWIM8

Gene set: SUDHL5 HAEMATOPOIETIC AND LYMPHOID TISSUE
